I-kappaB phosphorylation
Mus musculus, Gene Ontology annotations

The process of introducing a phosphate group into an inhibitor of kappa B (I-kappaB) protein. Phosphorylation of I-kappaB targets I-kappaB for ubiquitination and proteasomal degradation, thus releasing bound NF-kappaB dimers, which can translocate to the nucleus to bind DNA and regulate transcription.

Identifier: GO:0007252
Synonyms: IkappaB phosphorylation; IKB phosphorylation; inhibitor of kappaB phosphorylation; inhibitor of NF-kappaB phosphorylation
Parent terms: is a protein phosphorylation; part of canonical NF-kappaB signal transduction
Aspect: biological process
Evidence codes: IDA direct assay; IGI genetic interaction; IMP mutant phenotype; ISO sequence orthology; ISS sequence or structural similarity; TAS traceable author statement

Genes annotated directly (8):
- Erc1 (ELKS/RAB6-interacting/CAST family member 1): involved in, ISO
- Elp1 (elongator complex protein 1): involved in, ISO
- Tlr4 (toll-like receptor 4): acts upstream of or within, IMP (occurs in macrophage) PMID:18820689
- Map3k7 (mitogen-activated protein kinase kinase kinase 7): acts upstream of or within, IGI with Tnf (occurs in fibroblast) PMID:16260493; IGI with Il1 (occurs in fibroblast) PMID:16260493 | involved in, ISS; ISO
- Ikbkb (inhibitor of kappaB kinase beta): acts upstream of or within, TAS PMID:9597130
- Saa3 (serum amyloid A 3): acts upstream of or within, IDA (occurs in macrophage) PMID:18820689
- Chuk (conserved helix-loop-helix ubiquitous kinase): acts upstream of or within, TAS PMID:9597130
- Usp25 (ubiquitin specific peptidase 25): involved in, IMP PMID:23042150
